Organism: Homo sapiens
Source: Harmonizome dataset PFOCR Pathway Figure Associations 2024
Set type: pathway
Association: protein-pathway associations extracted from figures in published literature
Measurement: association by literature curation

Genes (11):
ENO1, FBP1, GLG1, GPD1, GPD2, NDE1, PCK1, PDX1, PGK1, PGM2, TPI1

Set: PMC2749448__F1
Transcriptional Regulation of Carbohydrate Metabolism in the Human Pathogen Candida albicans (Pathway Figure Optical Character Recognition, )
Study: PMC2749448
Link: https://pfocr.wikipathways.org/figures/PMC2749448__F1.html
